Organism: Canis lupus familiaris
Source: Gene Ontology annotations
Aspect: molecular function
Evidence codes: IEA electronic annotation

Genes annotated directly (1):
- DPH6 (diphthamine biosynthesis 6): enables, IEA

GO term: diphthine-ammonia ligase activity
Catalysis of the reaction: ATP + diphthine + NH4 = ADP + diphthamide + H+ + phosphate.
Identifier: GO:0017178
Parent terms: is a acid-ammonia (or amide) ligase activity
